# Spindle Cell Neoplasm

Organism: Homo sapiens
Source: Harmonizome dataset DisGeNET Gene-Disease Associations
Set type: disease
Association: gene-disease associations curated from genetic association studies
Measurement: genetic association by data aggregation from genome-wide association and other genetic association studies

Genes (19):
ACTB, ALK, CD34, CD99, CTNNB1, DES, EWSR1, FGF23, KHDRBS1, KIT, NCOA4, PTEN, RBPMS, RET, S100A1, S100B, SETD2, STAT6, VEGFA

Link: https://www.disgenet.org/browser/0/1/0/C1336052
